# SPG20

Organism: Homo sapiens
Source: miEAA, NPInter mature

microRNAs (40):
- hsa-miR-1237-3p
- hsa-miR-1284
- hsa-miR-141-3p
- hsa-miR-16-2-3p
- hsa-miR-181b-3p
- hsa-miR-182-3p
- hsa-miR-186-3p
- hsa-miR-192-3p
- hsa-miR-195-3p
- hsa-miR-196b-3p
- hsa-miR-199a-5p
- hsa-miR-199b-5p
- hsa-miR-200a-5p
- hsa-miR-212-3p
- hsa-miR-216a-3p
- hsa-miR-22-3p
- hsa-miR-29a-5p
- hsa-miR-29b-2-5p
- hsa-miR-3168
- hsa-miR-34a-3p
- hsa-miR-34c-5p
- hsa-miR-362-3p
- hsa-miR-362-5p
- hsa-miR-409-5p
- hsa-miR-4262
- hsa-miR-4277
- hsa-miR-4328
- hsa-miR-449a
- hsa-miR-449b-3p
- hsa-miR-486-3p
- hsa-miR-490-3p
- hsa-miR-495-3p
- hsa-miR-500b-5p
- hsa-miR-570-3p
- hsa-miR-578
- hsa-miR-581
- hsa-miR-624-3p
- hsa-miR-665
- hsa-miR-6835-3p
- hsa-miR-922
